Organism: Mus musculus
Source: Gene Ontology annotations
Aspect: biological process
Evidence codes: EXP inferred from experiment; IDA direct assay; IEA electronic annotation; IGI genetic interaction; IMP mutant phenotype; ISO sequence orthology; ISS sequence or structural similarity

Genes annotated directly (20):
- Bak1 (BCL2-antagonist/killer 1): involved in, IMP PMID:15901672; IEA; ISO
- Bax (BCL2-associated X protein): acts upstream of or within, IGI with Trp53 (occurs in fibroblast) PMID:14963330
- Cul4a (cullin 4A): involved in, EXP PMID:22118460; IEA; ISO
- Cul4b (cullin 4B): involved in, ISS
- Ddb1 (damage specific DNA binding protein 1): involved in, EXP PMID:22118460; ISS; IEA; ISO
- Ddb2 (damage specific DNA binding protein 2): involved in, EXP PMID:22118460; ISS; IEA; ISO
- Ddias (DNA damage-induced apoptosis suppressor): acts upstream of or within, IMP (occurs in fibroblast) PMID:17515607
- Eif2ak4 (eukaryotic translation initiation factor 2 alpha kinase 4): involved in, IDA PMID:12176355
- Eif2s1 (eukaryotic translation initiation factor 2, subunit 1 alpha): involved in, IDA PMID:12176355
- Kdm1a (lysine (K)-specific demethylase 1A): acts upstream of or within, ISO PMID:24217620
- N4bp1 (NEDD4 binding protein 1): involved in, IMP PMID:17592138; IEA; ISO
- Nfatc4 (nuclear factor of activated T cells, cytoplasmic, calcineurin dependent 4): acts upstream of or within, IGI with Pik3r1 (occurs in fibroblast) PMID:17242187
- Pbk (PDZ binding kinase): acts upstream of or within, IMP (occurs in fibroblast) PMID:21715333
- Pik3r1 (phosphoinositide-3-kinase regulatory subunit 1): acts upstream of or within, IGI with Nfatc3 (occurs in fibroblast) PMID:17242187; IMP (occurs in fibroblast) PMID:17242187
- Rbx1 (ring-box 1): involved in, EXP PMID:22118460; ISS; IEA; ISO
- Rhbdd1 (rhomboid domain containing 1): involved in, IDA PMID:19358743
- Rnf168 (ring finger protein 168): acts upstream of or within, IDA PMID:24217620
- Trex1 (three prime repair exonuclease 1): acts upstream of or within, IDA PMID:20511593
- Trp53 (transformation related protein 53): acts upstream of or within, IGI with Bax (occurs in fibroblast) PMID:14963330 | involved in, IEA; ISO
- Trp53inp1 (transformation related protein 53 inducible nuclear protein 1): acts upstream of or within, IDA PMID:11557757

Genes annotated directly: involved in, ISS; IEA; ISO (8):
Dhx36 Smpd1 Ercc4 Prkcd Polk Aurkb Casp9 Aqp1

Genes annotated directly: involved in, ISO (12):
Atr, Bmf, Crebbp, Ep300, Mapk9, Noc2l, Nscme3l, Parp1, Pold1, Ptprk, Rhno1, Usp28

Genes annotated directly: involved in, IEA; ISO (11):
Pcna, Ino80, Npm1, Yy1, Triap1, Ruvbl2, Tmem161a, Nedd4, Sde2, Zbtb1, Mapk13

Genes annotated directly: involved in, ISS; ISO (4):
- Cops9 (COP9 signalosome subunit 9)
- Fbxw7 (F-box and WD-40 domain protein 7)
- Mettl3 (methyltransferase 3, N6-adenosine-methyltransferase complex catalytic subunit)
- Nsmce3 (NSE3 homolog, SMC5-SMC6 complex component)

Complexes and other annotated entities (2):
- CRL4-DDB2 E3 ubiquitin ligase complex, CUL4A variant: involved in, EXP PMID:22118460
- CRL4-DDB2 E3 ubiquitin ligase complex, CUL4B variant: involved in, ISS

Further genes annotated to more specific terms (43):
- Actr5 (ARP5 actin-related protein 5)
- Cdkn1a (cyclin dependent kinase inhibitor 1A)
- Cers1 (ceramide synthase 1)
- Crip1 (cysteine-rich protein 1)
- Dsg1a (desmoglein 1 alpha)
- Dsg1b (desmoglein 1 beta)
- Dsg1c (desmoglein 1 gamma)
- E2f4 (E2F transcription factor 4)
- Ei24 (etoposide induced 2.4 mRNA)
- Ercc1 (excision repair cross-complementing rodent repair deficiency, complementation group 1)
- H2ac25 (H2A clustered histone 25)
- Hyal1 (hyaluronoglucosaminidase 1)
- Hyal2 (hyaluronoglucosaminidase 2)
- Hyal3 (hyaluronoglucosaminidase 3)
- Map2k3 (mitogen-activated protein kinase kinase 3)
- Map2k6 (mitogen-activated protein kinase kinase 6)
- Map3k20 (mitogen-activated protein kinase kinase kinase 20)
- Mapk11 (mitogen-activated protein kinase 11)
- Mapk14 (mitogen-activated protein kinase 14)
- Mc1r (melanocortin 1 receptor)
- Mdm2 (MDM2 proto-oncogene)
- Mfap4 (microfibrillar-associated protein 4)
- Mme (membrane metallo endopeptidase)
- Mmp1b (matrix metallopeptidase 1b (interstitial collagenase))
- Mmp2 (matrix metallopeptidase 2)
- Mmp3 (matrix metallopeptidase 3)
- Mmp9 (matrix metallopeptidase 9)
- Nlrp1a (NLR family, pyrin domain containing 1A)
- Nlrp1b (NLR family, pyrin domain containing 1B)
- Opn1sw (opsin 1 (cone pigments), short-wave-sensitive (color blindness, tritan))
- Opn3 (opsin 3)
- Opn5 (opsin 5)
- Pierce1 (piercer of microtubule wall 1)
- Pold3 (polymerase (DNA-directed), delta 3, accessory subunit)
- Polh (polymerase (DNA directed), eta (RAD 30 related))
- Poli (polymerase (DNA directed), iota)
- Ppid (peptidylprolyl isomerase D (cyclophilin D))
- Rbl2 (RB transcriptional corepressor like 2)
- Sirt1 (sirtuin 1)
- Stk11 (serine/threonine kinase 11)
- Timp1 (tissue inhibitor of metalloproteinase 1)
- Xpa (xeroderma pigmentosum, complementation group A)
- Xpc (xeroderma pigmentosum, complementation group C)

GO term: cellular response to UV
Any process that results in a change in state or activity of a cell (in terms of movement, secretion, enzyme production, gene expression, etc.) as a result of an ultraviolet radiation (UV light) stimulus. Ultraviolet radiation is electromagnetic radiation with a wavelength in the range of 10 to 380 nanometers.
Identifier: GO:0034644
Synonyms: cellular response to ultraviolet light stimulus; cellular response to ultraviolet radiation stimulus; cellular response to UV light stimulus; cellular response to UV radiation stimulus
Parent terms: is a response to UV; is a cellular response to light stimulus
Child terms with annotated genes: phototransduction, UV (1); UV-damage excision repair (15); cellular response to UV-A (11); cellular response to UV-B (18); cellular response to UV-C (6); regulation of mRNA stability involved in cellular response to UV (1)
